Organism: Homo sapiens
Source: ChEA3 tissue library, hematopoietic
Content: genes co-expressed with the factor in samples of this tissue

Co-expressed genes (300):
RP3-435K13.1, ZNF816, RP11-812I20.2, RP11-526K21.2, CTD-2555K7.1, PNRC2, GS1-388B5.5, HMGB1P21, AC017035.2, RP11-622C24.1, BRWD1P1, AC069513.1, ACVR1, RP11-330C7.3, TRA2A, AC133551.1, TP53TG3F, LENG1, ZNF92, BCL11A, PRMT6, GUCY1A1, FAM219B, KLHL24, FTH1P4,
CELA2B, RBM34, ZNF734P, RTN3P1, OPN1SW, RP13-104F24.1, MYLK, ADNP, AC073310.4, CH17-472G23.4, STYX, TM7SF2, PI4KB, RP11-712L6.8, VPS54, KPNA3, ERVW-1, SYNE4, PCNPP2, CAGE1, RP11-333E13.2, SPAG11B, PHKG2, RP11-561B11.2, CYP1A1,
MUC4, PARP9, THAP5, AQP6, SPAG11A, RP11-140C5.3, RP11-203M5.6, HERC2P9, MAP3K9, ZNF195, RGPD5, BP-21201H5.1, RRN3P3, RHOH, CD59, FNDC5, RP11-216N21.2, DBX2, NIFK, RP11-537E18.1, DGKE, PPHLN1, HSP90AB4P, ZBTB25, TMEM41B,
ZNF564, SLC8A3, PRKN, ZNF773, RP11-540B6.2, WARS1P1, NPFFR1, FAM133DP, MMACHC, CFAP20DC, AC091633.2, KIR3DX1, SERINC1, CSNK1A1, CERS5, RAP2C, MOBP, OPN1MW, SMIM31, TAB2, GALNT16, RP11-123C21.2, RP11-15H20.8, A1BG, KMT5B,
GAPDHP60, RBM5, IQANK1, CNR2, TRMT10A, GTF2IRD2, CILP, RGPD2, CCNB3P1, ACER1, EIF4EP3, C1orf141, MRPL57P3, TXNP3, PGBD5, UPK1B, FBXL22, CRIP1P2, MKI67P1, XRCC6P5, RP11-457D20.1, EPHB1, PRAMEF15, WBP2NL, GAPDHP19,
AC011330.5, RGPD1, PI4K2B, AC005086.2, TSC22D2, SLC13A1, CCDC198, GS1-594A7.5, ART2P, RP3-405J10.2, GJB7, PROSER3, CGA, PSTK, FBXO21, CCDC86, WRAP73, H4C8, POPDC1, AC010184.1, LDLRAD1, ZNF618, GRM4, PCDHGA8, XRCC6P1,
C10orf71, MAPT, UTY, ADRB3, SLC13A4, SLC28A2, GLRX3, DPY19L2P4, RP11-192M23.1, SMN2, HNRNPH1, TFAP4, FTH1P24, RP11-23E10.4, IGFL2, TMOD3, TDG, PGM2, CATSPERB, RNF7, PHF12, ARMCX7P, PMCHL1, PSMD5, RIMS2,
TNNT2, DYNC2LI1, RP11-1277A3.2, IQCE, NIFKP2, SLC11A2, ECD, ADAM29, AC007347.1, AC009967.3, ZNF726, ZNF623, MKRN9P, KCNIP1, CSNK1G2P1, CRYBG2, MTO1, ZNF736P1Y, POU6F1, POF1B, C8orf48, ASB18, AC006978.6, TMCO2, HAP1,
VSIG10L, AKNAD1, ATP6V0D2, RPS3AP40, CTD-2651B20.4, ZNF28, SLC1A6, AC073065.3, MAPK13, SAMD5, SULT2A1, ZFC3H1, CHP1, ANKLE2, ZNF420, BCL10, COX6B2, RPP14, PSMC3IP, PCDHB13, CCDC27, CMTM3, RIPPLY3, TMEM245, RP11-552F3.12,
PCDHGA5, RAD52, SLC6A11, KCTD19, PRELID3A, RP11-631M6.2, FAM197Y3, RP11-2I17.1, ATG4A, FAM110D, ZNF969P, SLC29A4, RP11-483G21.3, CGAS, CIMIP5, RGS13, MOGAT3, CA6, PLPP2, FAM227A, GRIA1, SLX4IP, PLXDC1, CTC-527H23.1, RP3-468K18.7,
ZNF283, AMER2, FNIP1, NIFKP6, GTF2IRD1, UBQLN4P1, CFAP20, CTD-2514C3.1, LYARP1, PDE4C, AC016712.1, NBEAP3, CLDN19, ACTR3C, A2ML1, ENTPD5, AP4S1, LRRTM2, HSPD1P18, PAFAH1B2, SACK1F, PSME4, KCTD18, HCAR1, CYP1A2,
AC024560.3, TBX19, AC096921.2, NAA20, ZNF101, PLXNA3, IFT56, TIMM10B, SERPINA10, CFAP36, AP000445.1, NDE1P2, EBF2, PCBD2, FFAR4, ZNF213, SSTR2, RP11-84H6.1, MAPK10, ADAMTS7P4, C20orf144, CHRNB4, CHRD, DRAXIN, UGT1A1

Transcription factor: ZNF136 (zinc finger protein 136)
